# telomeric DNA binding (GO:0042162)

Organism: Saccharomyces cerevisiae
Source: YeastEnrichr library GO Molecular Function 2018
Set type: genes annotated to a Gene Ontology molecular function

Genes (25):
CDC13 EBS1 EST1 EST2 EST3 GBP2 IMP4 MRE11 NDJ1 NSR1 RAD50 RAP1 RFA1 RIF1 RIF2 STM1 STN1 SUA5 TBF1 TEL1 TEL2 TEN1 XRS2 YKU70 YKU80
